# SUZ12-18974828-MESC-MOUSE

Organism: Mus musculus (genes given as human orthologs)
Source: Harmonizome dataset ChEA Transcription Factor Binding Site Profiles
Set type: transcription factor binding site profile
Association: gene-transcription factor binding site profile associations from low-throughput or high-throughput transcription factor functional studies
Measurement: association by data aggregation

Genes (1868):
AADAT, ABCA5, ABCB4, ABCB9, ABCG4, ABHD15, ABHD6, ABTB2, ABTB3, ACE, ACHE, ACOT1, ADAD1, ADAM12, ADAM33, ADAMTS1, ADAMTS15, ADAMTS17, ADAMTS18, ADAMTS19, ADAMTS2, ADAMTS20, ADAMTS3, ADAMTS5, ADAMTS7,
ADAMTS8, ADARB1, ADARB2, ADCY1, ADCY3, ADCY5, ADCY7, ADCY8, ADCYAP1R1, ADGRA2, ADGRB1, ADGRB2, ADGRG2, ADGRG6, ADGRL3, ADM, ADORA1, ADORA2A, ADORA2B, ADRA1A, ADRA1B, ADRA1D, ADRA2A, ADRA2B, ADRA2C,
ADRB1, AEBP1, AFAP1, AFF2, AFF3, AGAP2, AGBL2, AIF1L, AJM1, AK5, ALCAM, ALDH1A2, ALDH1A3, ALK, ALOX12, ALOX15, ALOX5, ALX3, ALX4, AMER2, AMFR, AMIGO2, ANKH, ANKRA2, ANKRD33B,
ANKRD34B, ANKRD44, ANKRD63, ANO10, ANO5, ANTXR1, ANTXR2, AP2B1, APBA2, APBB1IP, APP, AQP5, AR, ARFGEF3, ARG2, ARHGAP10, ARHGAP19, ARHGAP29, ARHGAP31, ARHGAP45, ARHGAP6, ARHGEF26, ARID3C, ARSB, ARSI,
ARSJ, ARX, ASCL1, ASCL2, ASIC2, ASPNAT, ASTN2, ATF3, ATOH1, ATOH7, ATOH8, ATP10A, ATP12A, ATP2B2, ATP2B3, ATP6V1C2, ATP7B, ATP8B1, AUTS2, AVP, AVPR1A, AXIN2, B2M, B3GAT2, B3GLCT,
B4GALNT1, B4GALNT2, BACE2, BACH2, BAHD1, BAIAP2L1, BARHL2, BARX1, BARX2, BATF3, BCAN, BCL11A, BCL11B, BCL2, BCL6B, BCOR, BCORL1, BDNF, BEND7, BHLHA9, BHLHE22, BHLHE23, BHLHE41, BHMT2, BICC1,
BIN1, BMI1, BMP1, BMP2, BMP3, BMP4, BMP6, BMP7, BMP8B, BMPER, BNC1, BOC, BOK, BOLL, BRINP1, BRINP2, BRPF1, BSX, C11orf87, C12orf56, C1QL1, C1QL2, C1QL3, C1QL4, C1QTNF4,
C3orf70, C5orf47, C6orf141, C9orf50, CA11, CA2, CA4, CA7, CA8, CABLES1, CABP7, CACHD1, CACNA1D, CACNA1E, CACNA1G, CACNA1H, CACNA1I, CACNA2D1, CACNA2D2, CACNA2D3, CACNB2, CACNB3, CACNB4, CACNG2, CACNG4,
CADM2, CADPS, CADPS2, CALB1, CALCA, CALCR, CALHM6, CALN1, CAMK1D, CAMK2B, CAMK2D, CAMK4, CAMKK1, CARD10, CASP7, CASR, CASZ1, CATSPERZ, CAV1, CAV2, CAVIN1, CAVIN3, CBLN1, CBLN4, CBR3,
CBX4, CBX8, CCBE1, CCDC177, CCDC185, CCDC198, CCDC85A, CCK, CCKBR, CCN1, CCND1, CCND2, CCNO, CCR10, CCR9, CD14, CD24, CD244, CD302, CD44, CD70, CD83, CDC14B, CDC42EP1, CDC42EP3,
CDC50B, CDH11, CDH13, CDH2, CDH20, CDH22, CDH3, CDH4, CDH6, CDH8, CDK14, CDK5R2, CDKL1, CDKN1C, CDKN2A, CDKN2B, CDKN2C, CDX2, CDX4, CEBPA, CEBPD, CELF4, CELSR2, CEMIP, CGAS,
CH25H, CHD3, CHRD, CHRDL1, CHRDL2, CHRM3, CHRNA5, CHST11, CHST15, CHST2, CHST3, CHST7, CHST8, CHSY1, CHSY3, CILP2, CIMAP1B, CITED1, CLCF1, CLDN1, CLDN23, CLDN3, CLDN5, CLIC6, CLMP,
CLSTN1, CLSTN2, CLVS2, CNGB3, CNIH3, CNKSR2, CNNM1, CNPPD1, CNR1, CNTLN, CNTN4, CNTNAP1, COBLL1, COCH, COL12A1, COL13A1, COL14A1, COL15A1, COL19A1, COL25A1, COL26A1, COL27A1, COL2A1, COL4A1, COL4A2,
COL4A3, COL4A4, COL5A1, COLEC12, COLGALT2, COMMD3, COMP, COPG1, CORIN, COX4I1, COX8C, COXFA4L3, CPEB1, CPEB2, CPED1, CPLX2, CPNE2, CPNE7, CPNE8, CPXM2, CRABP1, CREB3L1, CREG2, CRHBP, CRHR1,
CRISP1, CRLF1, CRYBA2, CRYM, CSF1, CSGALNACT1, CSMD1, CTDSPL, CTIF, CTNND2, CTTNBP2, CWH43, CX3CL1, CXCL12, CXCL14, CXCL16, CXCR4, CXXC4, CYP1B1, CYP24A1, CYP26A1, CYP27B1, CYP2C18, CYP2R1, CYP4V2,
CYP4X1, DAB1, DACH1, DBNDD1, DBNDD2, DBX1, DDIT4L, DDX39A, DEGS2, DENND11, DGAT2, DGKI, DHH, DHRS3, DIO3, DIPK1C, DISC1, DKK1, DKK2, DLGAP2, DLK1, DLK2, DLL1, DLL4, DLX1,
DLX2, DLX3, DLX4, DLX5, DMBX1, DMGDH, DMRT1, DMRT2, DMRT3, DMRTA1, DMRTA2, DMTN, DNAJA4, DNAJB3P, DOC2B, DOCK11, DOCK3, DOCK8, DOK1, DOK5, DOK6, DPF3, DPP10, DPP4, DPP6,
DPYSL4, DPYSL5, DRD1, DRD2, DRD4, DRD5, DRGX, DSCAM, DSCAML1, DTX1, DTX4, DUOX2, DUOXA1, DUOXA2, DUSP14, DUSP2, DUSP26, DUSP4, DYSF, DZIP1L, EBF1, EBF2, EBF3, EBF4, ECEL1,
ECPAS, EDARADD, EDIL3, EDN1, EDNRB, EEF2K, EEPD1, EFHD1, EFNA3, EFNA5, EFNB1, EFNB2, EFR3B, EGFLAM, EGFR, EGR1, EGR2, EGR3, EGR4, EHD3, EIF4E3, ELAPOR2, ELFN1, ELFN2, ELOVL4,
EMILIN2, EMILIN3, EML1, EML6, EMX1, EMX2, EN1, EN2, ENDOD1, ENOX1, ENPP1, ENTPD2, EOMES, EPAS1, EPHA4, EPHA5, EPHA6, EPHA7, EPHB1, EPHX4, EPOR, ERICH2, ESAM, ESR2, ESRP1,
ESRRB, ESRRG, ESX1, ETNK2, ETV2, EVA1A, EVA1C, EVX1, EVX2, EXOC3L2, EXTL1, EYA1, EYA4, FAAH, FAM110C, FAM131B, FAM163A, FAM181B, FAM184A, FAM78A, FAM78B, FARP1, FAT4, FAXC, FBLN5,
FBLN7, FBN1, FBN2, FBP1, FBXL7, FBXO32, FERMT1, FEV, FEZF2, FFAR4, FGF10, FGF12, FGF13, FGF16, FGF18, FGF19, FGF2, FGF20, FGF3, FGF5, FGF8, FGF9, FGFBP3, FGFR2, FGFR3,
FHDC1, FHL2, FHOD3, FIBCD1, FIBIN, FJX1, FLI1, FLNC, FLRT2, FLT1, FLT3, FNDC3B, FOSL1, FOSL2, FOXA1, FOXA2, FOXA3, FOXB1, FOXB2, FOXC1, FOXC2, FOXD1, FOXD2, FOXD3, FOXD4,
FOXE1, FOXE3, FOXF1, FOXF2, FOXG1, FOXI2, FOXJ2, FOXL1, FOXL2, FOXO6, FOXP4, FOXQ1, FRAS1, FREM2, FRMD3, FRMD4B, FRZB, FST, FSTL4, FUT4, FYRD1, FZD1, FZD10, FZD2, FZD4,
FZD6, FZD8, GAB1, GAB2, GABBR2, GABRA1, GABRA2, GABRA4, GABRA5, GABRB1, GAD1, GAD2, GADD45G, GALNT12, GALNT13, GALNT14, GALNT16, GALNT17, GALNT18, GALNT3, GALR1, GAS1, GAS6, GATA2, GATA3,
GATA4, GATA5, GATA6, GATM, GBX1, GBX2, GDA, GDF10, GDF6, GDF7, GDNF, GDPD1, GDPD5, GEM, GFI1, GFRA1, GFRA2, GFRA4, GHSR, GJA3, GJB2, GJC1, GKAP1, GLDN, GLIS1,
GLIS3, GNA14, GNAI1, GNAL, GNAS, GNG4, GOLIM4, GP1BB, GP5, GPAT3, GPC3, GPC5, GPC6, GPM6B, GPR101, GPR12, GPR149, GPR150, GPR156, GPR176, GPR27, GPR37, GPR45, GPR50, GPR6,
GPR83, GPR88, GPRC5B, GPRIN3, GRAMD1B, GRB10, GRB14, GREM1, GREM2, GRHL2, GRIA2, GRIA3, GRID1, GRID2, GRIK1, GRIK2, GRIK3, GRIN2A, GRIN2B, GRIN2C, GRM3, GRM4, GRM7, GRM8, GRP,
GSAP, GSC, GSDME, GSX1, GSX2, GUCY1B1, GUCY2EP, GULP1, GUSB, H2AC1, H2BC1, HAND1, HAND2, HAPLN4, HAS3, HCN4, HCRTR1, HCRTR2, HDGFL3, HECW1, HECW2, HELT, HENMT1, HES2, HES5,
HES7, HEY1, HHAT, HIC1, HIVEP2, HIVEP3, HLA-DQB1, HLF, HLX, HMGA2, HMGN3, HMX1, HMX2, HMX3, HNF1B, HNRNPA2B1, HNRNPH1, HOMER2, HOXA1, HOXA10, HOXA11, HOXA13, HOXA2, HOXA3, HOXA4,
HOXA5, HOXA6, HOXA7, HOXA9, HOXB1, HOXB13, HOXB2, HOXB3, HOXB4, HOXB5, HOXB6, HOXB7, HOXB8, HOXB9, HOXC10, HOXC11, HOXC12, HOXC13, HOXC4, HOXC5, HOXC6, HOXC8, HOXC9, HOXD1, HOXD10,
HOXD11, HOXD12, HOXD13, HOXD3, HOXD8, HOXD9, HPCAL4, HPGD, HR, HRH2, HRK, HS3ST2, HS3ST3A1, HS3ST3B1, HS3ST5, HS6ST2, HS6ST3, HSD17B1, HSF4, HSPA2, HSPB2, HTR1A, HTR1B, HTR1F, HTR2C,
HTR5BP, HTR6, HTR7, HTRA1, HTRA4, ICA1L, ICAM5, ID3, ID4, IER5, IFNLR1, IGDCC3, IGF2, IGF2BP2, IGFBP3, IGFBP4, IGFBP5, IGFBP6, IGFBP7, IGFBPL1, IHH, IKZF1, IKZF3, IL10RA, IL15RA,
IL1RAPL2, IL20RA, IL36R, IL6R, INA, INHBB, INSM1, INSM2, INSYN1, IRAK3, IRF2, IRF4, IRF5, IRF8, IRS1, IRS4, IRX1, IRX2, IRX3, IRX4, IRX5, IRX6, ISL1, ISL2, ISLR2,
ITGA11, ITGA4, ITGA7, ITGB2, ITGB3, ITGB8, ITPKA, ITPKB, ITPR2, ITPRIPL2, JAM3, JAZF1, JDP2, JPH1, JPH3, JPH4, JUN, KANK1, KANK4, KAZALD1, KBTBD12, KCNA1, KCNA2, KCNA3, KCNA4,
KCNA5, KCNA6, KCNAB3, KCNC1, KCNC2, KCNC4, KCND2, KCND3, KCNE3, KCNE5, KCNF1, KCNG3, KCNH3, KCNJ3, KCNJ4, KCNJ6, KCNJ8, KCNK10, KCNK12, KCNK13, KCNK15, KCNK2, KCNK4, KCNK9, KCNMA1,
KCNMB4, KCNQ1, KCNQ2, KCNQ3, KCNQ4, KCNQ5, KCNS3, KCNT1, KCNV1, KCTD1, KCTD12, KCTD8, KDR, KHDRBS2, KIAA1549L, KIF1A, KIF26B, KIRREL3, KITLG, KL, KLF5, KLHL1, KLHL14, KLHL23, KLHL40,
KLRD1, KLRG2, KMT2C, KREMEN2, KY, L3MBTL3, LAD1, LAMB1, LAMP5, LAMTOR3, LANCL3, LATS2, LBH, LBX1, LBX2, LEF1, LEPR, LFNG, LGI2, LGR5, LGR6, LHFPL2, LHFPL3, LHFPL6, LHX1,
LHX2, LHX5, LHX6, LHX8, LHX9, LIAT1, LIMCH1, LIN7A, LIPA, LIPG, LMO1, LMO2, LMX1A, LMX1B, LONRF3, LOX, LOXL1, LPAR3, LPCAT2, LPL, LRAT, LRATD1, LRFN2, LRFN5, LRIG3,
LRP1B, LRP2, LRP4, LRP8, LRRC3B, LRRC4, LRRC7, LRRC75B, LRRC8C, LRRK1, LRRN1, LRRN2, LRRN4, LRRTM1, LRRTM3, LTA, LTAP1, LTB4R, LTBP1, LTBP2, LTBR, LTK, LUZP2, LY6H, LYN,
LYPD1, LYPD6B, LYSMD2, LYZL4, MAB21L1, MAB21L2, MACIR, MACROD2, MAF, MAFA, MAFB, MAL, MAL2, MAN1A1, MANSC1, MAP3K21, MAP3K5, MAP3K8, MAP4K4, MAP6, MAPK11, MAPT, MARCHF3, MARVELD3, MATN4,
MBOAT1, MBP, MC4R, MCIDAS, MCL1, MCUB, MDFI, MDGA1, MDGA2, ME3, MECOM, MEDAG, MEGF10, MEGF11, MEGF9, MEIS1, MEOX2, MESP1, METRNL, MFHAS1, MFSD1, MFSD2A, MGARP, MICAL2, MINAR1,
MIXL1, MKX, MLLT3, MLXIPL, MMD, MMP15, MMP16, MMP17, MMP25, MMP28, MMP7, MMP9, MN1, MNX1, MOGAT1, MORC4, MOS, MOXD1, MPPE1, MPZ, MRC2, MSC, MSX1, MSX2, MTUS1,
MYB, MYCL, MYH11, MYO16, MYO5B, MYOD1, MYRIP, N4BP2L1, NAB1, NAGS, NALF2, NBL1, NCALD, NCAM1, NDN, NDNF, NDRG1, NEBL, NECAB2, NECTIN1, NEFL, NEFM, NEGR1, NELL1, NELL2,
NES, NETO1, NEUROD2, NEUROG1, NEUROG2, NEUROG3, NEXN, NFATC1, NFATC2, NFE2L3, NFIA, NFIB, NFIL3, NFIX, NFXL1, NGB, NGEF, NGF, NHLH2, NHLRC1, NIN, NIPAL2, NKAIN2, NKAIN3, NKD1,
NKD2, NKX1-2, NKX2-1, NKX2-2, NKX2-3, NKX2-4, NKX2-5, NKX2-8, NKX3-1, NKX3-2, NKX6-1, NKX6-2, NLGN1, NLRP6, NMI, NMNAT2, NOG, NOL4, NPAS1, NPAS2, NPAS3, NPHS2, NPNT, NPPC, NPR1,
NPR2, NPR3, NPTX1, NPTX2, NPTXR, NPY, NPY2R, NPY5R, NR2E1, NR2F1, NR2F2, NR4A2, NR4A3, NR5A1, NRCAM, NRG3, NRGN, NRIP3, NRK, NRN1, NRP1, NRP2, NRROS, NSG1, NT5E,
NTF3, NTM, NTN1, NTN3, NTN4, NTNG1, NTRK2, NTRK3, NTSR1, NTSR2, NXF2, NXPH1, NXPH2, NXPH4, OAF, OBI1, OCLN, OLFM2, OLIG1, OLIG2, OLIG3, ONECUT1, ONECUT2, ONECUT3, OPCML,
OPRD1, OSBP2, OSBPL6, OSGIN2, OSMR, OSR1, OSR2, OTOP1, OTP, OTX1, OTX2, OVOL1, OVOL2, OXT, OXTR, P2RX5, P2RY1, P2RY2, P3H2, PAG1, PALS1, PAPPA, PAQR9, PARD3B, PARP12,
PARP8, PARVA, PAX1, PAX2, PAX3, PAX5, PAX6, PAX7, PAX8, PAX9, PBX3, PCDH1, PCDH10, PCDH11X, PCDH17, PCDH18, PCDH7, PCDH8, PCDHA11, PCDHA12, PCDHAC1, PCDHAC2, PCDHGA11, PCDHGA12, PCDHGB1,
PCDHGB5, PCDHGB6, PCDHGB7, PCDHGC3, PCDHGC4, PCOLCE2, PCSK1, PCSK9, PDAP1, PDE10A, PDE3A, PDE3B, PDE4DIP, PDE5A, PDE8A, PDGFB, PDGFRA, PDX1, PDZRN3, PEF1, PELI2, PENK, PER2, PFDN4, PGAP4,
PGCKA1, PGK1, PGR, PHLDA2, PHLDB1, PHOX2A, PHOX2B, PIANP, PIGZ, PIK3AP1, PITPNM3, PITX1, PITX2, PITX3, PKDCC, PKDREJ, PKIB, PKNOX2, PKP1, PLAGL1, PLAU, PLBD1, PLCB1, PLCG2, PLCL2,
PLD5, PLEKHG3, PLEKHH2, PLEKHH3, PLEKHO1, PLK5, PLLP, PLOD2, PLPPR1, PLPPR4, PLPPR5, PLS1, PLXDC2, PLXNA4, PLXNC1, PLXND1, PMP22, PODN, PODXL, PON2, POPDC1, POPDC3, POU3F1, POU3F2, POU3F3,
POU3F4, POU4F1, POU4F2, POU4F3, PPARA, PPM1E, PPM1H, PPM1L, PPP1R14C, PPP1R1B, PPP1R3B, PPP2R2B, PPP2R2C, PPP3CC, PRDM13, PRDM14, PRDM16, PRDM6, PRDM8, PRELID3A, PRICKLE1, PRIMA1, PRKAG2, PRKCB, PRKCE,
PRKCH, PRKCQ, PRKD1, PRKG1, PRKG2, PRLHR, PROK2, PROKR2, PROM1, PROM2, PROX1, PRPH, PRR15, PRR16, PRR18, PRR5L, PRRX1, PRRX2, PRSS12, PRSS23, PTF1A, PTGER2, PTGER3, PTGER4, PTGIS,
PTH1R, PTH2R, PTHLH, PTPN5, PTPRB, PTPRE, PTPRJ, PTPRM, PTPRO, PTPRT, PTPRU, PTX3, PWWP2B, PXDC1, PXDN, RAB20, RAB27B, RAB31, RAB6B, RAB8B, RAI2, RALYL, RASEF, RASGRF1, RASGRF2,
RASGRP1, RASL10A, RASSF10, RASSF2, RASSF5, RAX, RBM24, RBM43, RBM5, RBP4, RBPJL, RCSD1, REEP1, REL, RELN, REM1, RERG, RESP18, RET, RFTN1, RFX4, RGL1, RGL3, RGMA, RGMB,
RGS10, RGS17, RGS2, RGS20, RGS6, RGS7BP, RGS9BP, RHBDL3, RHOBTB1, RIPK4, RIPPLY3, RNF150, RNF152, RNF220, ROCK2, ROR2, RORA, RORB, RPL22L1, RPRM, RPRML, RRAD, RSPH6A, RSPO1, RSPO2,
RSPO3, RTL4, RTL5, RTN4RL1, RUNX1, RXFP3, RXRG, RYR2, S1PR1, S1PR3, S1PR5, SACK1F, SALL2, SALL3, SAMD14, SAMD4A, SAMD5, SATB1, SATB2, SCARA3, SCARF2, SCIN, SCN4B, SCN5A, SCTR,
SCUBE1, SCUBE2, SCUBE3, SDC1, SDK2, SEL1L3, SEMA3D, SEMA3F, SEMA5A, SEMA5B, SEMA6A, SEMA6D, SEPTIN3, SEPTIN8, SERPINE2, SERTAD3, SERTAD4, SERTM1, SESN1, SEZ6, SEZ6L, SFMBT2, SFRP2, SFRP5, SGK3,
SGPP1, SGPP2, SH3RF3, SHC3, SHC4, SHE, SHH, SHISA2, SHISA3, SHISA6, SHISAL2B, SHOX2, SHROOM1, SHTN1, SIAH2, SIDT1, SIM1, SIM2, SIRPA, SIX1, SIX2, SIX3, SIX6, SKAP1, SKIDA1,
SKOR1, SLC16A11, SLC16A12, SLC16A14, SLC16A2, SLC16A9, SLC1A2, SLC1A6, SLC22A23, SLC22A3, SLC22A4, SLC24A2, SLC24A4, SLC25A21, SLC25A24, SLC26A4, SLC27A2, SLC27A3, SLC2A13, SLC30A10, SLC30A2, SLC30A3, SLC32A1, SLC34A2, SLC35D3,
SLC35F1, SLC39A8, SLC41A2, SLC43A1, SLC44A5, SLC47A1, SLC4A4, SLC5A1, SLC5A8, SLC60A1, SLC68A1, SLC6A11, SLC6A17, SLC6A2, SLC6A20, SLC6A3, SLC6A4, SLC6A5, SLC7A11, SLC7A14, SLC7A2, SLC7A4, SLC7A8, SLC8A3, SLC9A2,
SLC9A3, SLC9A5, SLCO3A1, SLIT1, SLIT2, SLIT3, SLITRK3, SLITRK4, SLITRK5, SMAD3, SMAD6, SMAD9, SMARCA2, SMARCD3, SMO, SMOC2, SMPDL3A, SMYD2, SNAP91, SNCA, SNCAIP, SNCB, SNN, SNPH, SNTB1,
SNTG1, SNX22, SNX33, SOBP, SORCS3, SORT1, SOWAHA, SOWAHB, SOWAHD, SOX1, SOX11, SOX17, SOX18, SOX21, SOX3, SOX30, SOX4, SOX6, SOX7, SOX9, SP5, SP8, SP9, SPATS2L, SPC25,
SPHK1, SPMAP2L, SPMIP4, SPOCK1, SPOCK3, SPON1, SPRR1B, SPSB4, SPTBN2, SRD5A2, SRMS, SSTR1, SSTR4, SSTR5, ST3GAL1, ST3GAL6, ST6GAL2, ST6GALNAC5, ST8SIA2, ST8SIA3, ST8SIA4, ST8SIA5, ST8SIA6, STAC2, STAT1,
STC2, STK32C, STRIP2, STX3, STXBP5, STXBP6, SUSD3, SVEP1, SYCP1, SYN2, SYNM, SYPL2, SYT10, SYT12, SYT16, SYT2, SYT6, TAC1, TACO1, TACSTD2, TADA1, TAFA3, TAL1, TBC1D1, TBC1D4,
TBC1D9, TBR1, TBX1, TBX15, TBX18, TBX2, TBX20, TBX21, TBX22, TBX4, TBX5, TBXT, TCAM1P, TCF21, TCF3, TDRD1, TDRD6, TENM4, TESC, TEX12, TFAP2A, TFAP2B, TFAP2C, TFAP2D, TFAP2E,
TGFA, TGFB1, TGFB1I1, TGFB2, TGFBR1, TGFBR2, TGFBR3, TGIF1, THBD, THBS1, THPO, THSD7B, THY1, THYN1, TIFA, TIGD5, TIMP2, TIPE3, TLCD4, TLL1, TLX1, TLX2, TLX3, TM6SF1, TMCC3,
TMEFF2, TMEM114, TMEM121B, TMEM132D, TMEM132E, TMEM163, TMEM178A, TMEM181, TMEM200A, TMEM215, TMEM229A, TMEM255A, TMEM35A, TMEM54, TMEM63A, TMPRSS2, TMTC1, TNFAIP2, TNFRSF11A, TNFRSF19, TNFRSF1A, TNFRSF21, TNFRSF8, TNFSF11, TNFSF9,
TNR, TNRC18, TNXB, TOP6BL, TOX, TP73, TPBG, TPM1, TRAF4, TRAF5, TRAM2, TRHDE, TRIB2, TRIL, TRIM47, TRIM7, TRPA1, TRPC1, TRPC4, TRPC5, TRPC6, TRPM6, TRPM7, TSC22D3, TSHZ1,
TSHZ3, TSNAX, TSPAN12, TSPAN2, TSPAN5, TSPAN7, TUB, TULP1, TWIST1, TWIST2, UBE2J1, UBE2L3, UBTD2, UCN, UGT1A1, UNC5B, UNC5C, UNC5D, UNCX, USP25, USP44, UST, UTP18, UVRAG, VASH1,
VASH2, VAV3, VAX1, VAX2, VCAN, VEGFC, VGLL2, VIM, VIPR1, VLDLR, VOPP1, VRTN, VSNL1, VSTM2A, VSTM2B, VSX1, VSX2, VWA2, VWC2, WDR86, WLS, WNK2, WNT1, WNT10A, WNT10B,
WNT11, WNT16, WNT2, WNT2B, WNT3, WNT3A, WNT4, WNT5A, WNT6, WNT7A, WNT7B, WNT9B, WRAP73, WT1, XYLT1, ZBTB16, ZBTB4, ZBTB46, ZBTB7C, ZC3HAV1, ZDHHC14, ZFHX4, ZFPM1, ZFPM2, ZFYVE28,
ZHX1, ZHX2, ZIC1, ZIC2, ZIC4, ZKSCAN8, ZMAT4, ZMYND15, ZNF22, ZNF385B, ZNF467, ZNF503, ZNF521, ZNF536, ZNF608, ZNF711, ZNF800, ZNRF4

Study: PMID:18974828
